# negative regulation of mesenchymal cell proliferation involved in lung development

Organism: Mus musculus
Source: Gene Ontology annotations
Aspect: biological process
Evidence codes: IMP mutant phenotype

Any process that stops, prevents or reduces the frequency, rate or extent of mesenchymal cell proliferation involved in lung development.

Genes annotated directly (2):
- Nfib (nuclear factor I/B): involved in, IMP PMID:21513708
- Phf14 (PHD finger protein 14): acts upstream of or within, IMP (negatively regulates mesenchymal cell proliferation involved in lung development) PMID:22730381

Identifier: GO:2000791
Parent terms: is a negative regulation of developmental process; is a negative regulation of multicellular organismal process; is a negative regulation of mesenchymal cell proliferation
Regulates: negatively regulates mesenchymal cell proliferation involved in lung development
